# SPT10 (Spt10p)

Organism: Saccharomyces cerevisiae
Source: TFLink, small- and large-scale evidence

Targets (5):
- ATG14 (Atg14p)
- ATG32 (mitophagy protein ATG32)
- ATG8 (ubiquitin-like protein ATG8)
- ATG9 (autophagy protein ATG9)
- SER3 (phosphoglycerate dehydrogenase SER3)
